# cerebellar hypoplasia

Organism: Homo sapiens
Source: Harmonizome dataset HPO Gene-Disease Associations
Set type: phenotype
Association: gene-phenotype associations by mapping disease genes to disease phenotypes
Measurement: association by data aggregation

Underdevelopment of the cerebellum. (Human Phenotype Ontology, HP_0001321)

Genes (67):
- ROGDI (rogdi atypical leucine zipper)
- DOK7 (docking protein 7)
- OPHN1 (oligophrenin 1)
- VRK1 (VRK serine/threonine kinase 1)
- ADGRG1 (adhesion G protein-coupled receptor G1)
- LAMB1 (laminin subunit beta 1)
- SLC25A1 (solute carrier family 25 member 1)
- LARGE1 (LARGE xylosyl- and glucuronyltransferase 1)
- DYNC1H1 (dynein cytoplasmic 1 heavy chain 1)
- TSEN34 (tRNA splicing endonuclease subunit 34)
- RTEL1 (regulator of telomere elongation helicase 1)
- RBM8A (RNA binding motif protein 8A)
- GMPPB (GDP-mannose pyrophosphorylase B)
- TINF2 (TERF1 interacting nuclear factor 2)
- POMT2 (protein O-mannosyltransferase 2)
- ASNS (asparagine synthetase (glutamine-hydrolyzing))
- RBM10 (RNA binding motif protein 10)
- DKC1 (dyskerin pseudouridine synthase 1)
- POMK (protein O-mannose kinase)
- ERCC6 (ERCC excision repair 6, chromatin remodeling factor)
- B3GALNT2 (beta-1,3-N-acetylgalactosaminyltransferase 2)
- BMP4 (bone morphogenetic protein 4)
- TSEN2 (tRNA splicing endonuclease subunit 2)
- TSEN54 (tRNA splicing endonuclease subunit 54)
- BUB1B (BUB1 mitotic checkpoint serine/threonine kinase B)
- JAM3 (junctional adhesion molecule 3)
- VLDLR (very low density lipoprotein receptor)
- SLC25A19 (solute carrier family 25 member 19)
- CRPPA (CDP-L-ribitol pyrophosphorylase A)
- CAMTA1 (calmodulin binding transcription activator 1)
- RAB3GAP1 (RAB3 GTPase activating protein catalytic subunit 1)
- FKRP (fukutin related protein)
- PAFAH1B1 (platelet activating factor acetylhydrolase 1b regulatory subunit 1)
- FLVCR2 (FLVCR choline and putative heme transporter 2)
- POMGNT2 (protein O-linked mannose N-acetylglucosaminyltransferase 2 (beta 1,4-))
- VPS13B (vacuolar protein sorting 13 homolog B)
- POMGNT1 (protein O-linked mannose N-acetylglucosaminyltransferase 1 (beta 1,2-))
- DPM2 (dolichyl-phosphate mannosyltransferase subunit 2, regulatory)
- FIG4 (FIG4 phosphoinositide 5-phosphatase)
- ABAT (4-aminobutyrate aminotransferase)
- NDE1 (nudE neurodevelopment protein 1)
- PLG (plasminogen)
- PAX6 (paired box 6)
- RAPSN (receptor associated protein of the synapse)
- WDR81 (WD repeat domain 81)
- POMT1 (protein O-mannosyltransferase 1)
- L1CAM (L1 cell adhesion molecule)
- PIEZO2 (piezo type mechanosensitive ion channel component 2)
- FKTN (fukutin)
- SIX3 (SIX homeobox 3)
- PMM2 (phosphomannomutase 2)
- TERC (telomerase RNA component)
- B3GNT1
- GPSM2 (G protein signaling modulator 2)
- PHGDH (phosphoglycerate dehydrogenase)
- ERCC1 (ERCC excision repair 1, endonuclease non-catalytic subunit)
- RBBP8 (RB binding protein 8, endonuclease)
- SMARCB1 (SWI/SNF related BAF chromatin remodeling complex subunit B1)
- CHMP1A (charged multivesicular body protein 1A)
- OCLN (occludin)
- PIGT (phosphatidylinositol glycan anchor biosynthesis class T)
- MKS1 (MKS transition zone complex subunit 1)
- TUBB2B (tubulin beta 2B class IIb)
- MGME1 (mitochondrial genome maintenance exonuclease 1)
- PIGA (phosphatidylinositol glycan anchor biosynthesis class A)
- TUBB (tubulin beta class I)
- CASK (calcium/calmodulin dependent serine protein kinase)

Link: http://compbio.charite.de/hpoweb/showterm?id=HP:0001321
